synaptonemal complex assembly
Homo sapiens, Harmonizome dataset GO Biological Process Annotations 2023

The cell cycle process in which the synaptonemal complex is formed. This is a structure that holds paired chromosomes together during prophase I of meiosis and that promotes genetic recombination. (Gene Ontology, GO_0007130)

Link: http://amigo.geneontology.org/amigo/term/GO_0007130
Set type: biological process
Association: gene-biological process associations from curated gene annotations
Measurement: association by literature curation

Genes (15):
P3H4, SYCE1, SYCE3, TRIP13, STAG3, SYCP2, SYCP1, HORMAD1, SYCE2, TEX12, TEX15, TEX11, C1orf146, BAG6, SHOC1
